Organism: Homo sapiens
Source: ChEA3 tissue library, breast
Content: genes co-expressed with the factor in samples of this tissue

Co-expressed genes (300):
HOXB5, HOXB4, HOXB8, CRYGD, FOXG1, HOXB9, HOXB3, IRS4, RP6-24A23.6, IGF2BP1, HOXD13, LRCH2, POU4F1, PURG, HOXD11, LIN28B, CCDC181, BEND4, ADAM11, FOXE1, HTR1B, TLE4, ISL2, SLIT2, CALCB,
ZIC5, SALL1, DASS-161H22.6, C8orf88, HAUS6, HEY1, CD70, RBBP4, RP11-703I16.2, DFFA, DIRAS1, ZCCHC12, MFAP2, SOWAHD, RSPO2, HOXB7, TXLNA, CAND2, ZIC2, SIX1, DLL3, INA, CDCA7, EYA4, RPL39P40,
KIF7, PSIP1, CDC7, CDKN2C, PAQR9, GPR50, UCHL1, TBX18, C20orf141, LOXL2, PRPS1, LINC02693, SIM1, SMIM10, EN2, RP11-434D2.9, TMEFF1, ADAMTS1, ZNF326, IPO9, KDELR3, AC079781.5, ALPK2, UTS2R, NXPH2,
PRRX2, ANPEP, KIRREL1, RP11-372E1.7, DCLK2, PAX6, SERBP1, CDC25A, RP11-611L7.2, RP11-513O17.1, AK2, PHF6, RBM26, RNF2P1, AMOT, EEF1DP5, ST8SIA2, CNTNAP1, YARS1, RPL21P41, SUSD5, AC243734.1, GDF7, MRPL37, CENPV,
PLS3, MTCO1P55, AP1B1P2, GSTM3P1, THY1, HOXC4, KLHL15, CSPG5, ICAM5, ASXL1, MOXD1, HOXC6, ZNF711, OTX1, MPI, IFNA11P, MTNR1A, RP11-79D8.2, ELAVL2, PNMA8A, PLBD1, PRUNE2, LOX, BDKRB1, DZIP1,
SPON2, RP11-751K21.1, ZNF79, ATP6V1G2-DDX39B, CFAP276, CRYBA1, POU3F3, ADGRL2, UAP1, RPA2, ALX1, RP11-404P21.9, ITGB1BP2, GRHPR, PLOD1, ZBTB5, CIB2, ZNF449, CKB, RP11-415I12.2, PEG10, NT5C3B, ID3, PSMC3IP, SMAD6,
GRIN2D, MYBL1, RP11-203L2.3, CCDC184, DNAJB4, GNPDA1, TAF15, DIS3, OPN1SW, OBI1, TXNDC12, RP11-460N20.7, ZCCHC18, CCDC17, SSR2, APLP1, MEGF11, XPO7, MAP3K12, MSH4, HOXA10, FGF2, POGLUT2, RP1-313L4.4, SP9,
MYH15, SIGMAR1, TERF1, COCH, GPR180, NDUFS7, GIPC3, PRAC2, AC009336.19, IGF2BP3, P3H3, GNAI1, GPR151, APLN, NDUFB9P1, CTSB, CFL2, PFAS, TCEA1P4, RADX, DBIP2, PARP1, RP11-263F14.3, BCORL1, CDH17,
RP5-1065J22.4, IGLVI-38, PALD1, RP11-480G7.2, SMARCA1, HBS1L, BNC2, GRIN2A, NPTX1, ITM2C, DRC9, HEXB, ZNF883, CDCA2, CTC-281F24.5, POLR3D, CDC25B, SULT4A1, RP11-132M7.2, MGARP, HNRNPA1P16, QKI, RP11-616M22.9, BUB1B, HS2ST1,
GPX8, RPSAP70, RP11-777B9.1, GJC1, TWIST1, RP11-11A9.1, SHC1, DIPK1B, IGLVIVOR22-1, TMOD4, BANF1P2, SLC10A5, SNRNP40, ANXA5, MTAP, REEP2, RP11-345F18.1, ANKFY1, CCAR2, PSAT1, TMED5, RP11-248C1.4, GLT8D1, KLHL23, XXBAC-BPG32J3.22,
IFNA20P, RGS3, CUL4B, DLX2, DMRTA2, CTB-180A7.8, NPAS1, RPL23AP42, CTSL, ADAM9, PRDX4, CEP85, SRSF4, KLHL9, EFNA2, RP11-578O24.2, IPO5, HOXA9, RPL15P4, TUB, ARL10, ZNHIT6, MAP3K14, BRAT1, RP13-644M16.5,
FAM81A, NRSN2, SLC39A14, DNAJC8, TPM2, SCML2, ZNF503, EMC1, RASL10B, PLPPR3, ZCCHC3, FAM217A, HOXC8, RPS15, LAMC1, RIPPLY2, BCL9, LNP1, OR4A14P, EIF5P2, FBXO10, CAMK2D, MYRF, ZRANB2, COA7

Transcription factor: HOXB6 (homeobox B6)
